Organism: Rattus norvegicus
Source: miRDB v6.0
Method: targets predicted by MirTarget, scored from 50 to 100; a score above 80 is most likely real

Predicted targets, score 80 to 90 (35):
- Trappc2 (trafficking protein particle complex subunit 2)
- Nrbp1 (nuclear receptor binding protein 1)
- Nxph1 (neurexophilin 1)
- Pds5b (PDS5 cohesin associated factor B)
- Gls (glutaminase)
- Sft2d1 (SFT2 domain containing 1)
- Dazap2 (DAZ associated protein 2)
- Klhdc1 (kelch domain containing 1)
- Cited2 (Cbp/p300 interacting transactivator with ED-rich tail 2)
- Pnkd (PNKD metallo-beta-lactamase domain containing)
- Amn1 (antagonist of mitotic exit network 1 homolog)
- Rnls (renalase, FAD-dependent amine oxidase)
- Rnf6 (ring finger protein 6)
- Rtn3 (reticulon 3)
- Nudt5 (nudix hydrolase 5)
- Tmem11 (transmembrane protein 11)
- Epc1 (enhancer of polycomb 1)
- Nap1l5 (nucleosome assembly protein 1-like 5)
- Pcdh9 (protocadherin 9)
- Zfp608 (zinc finger protein 608)
- Relch (RAB11 binding and LisH domain, coiled-coil and HEAT repeat containing)
- Hnrnpk (heterogeneous nuclear ribonucleoprotein K)
- Mphosph9 (M-phase phosphoprotein 9)
- Zcchc2 (zinc finger CCHC-type containing 2)
- Slain2 (SLAIN motif family, member 2)
- Ddi2 (DDI proteasomal shuttling factor 2)
- Lrrtm3 (leucine rich repeat transmembrane neuronal 3)
- Ndufb6 (NADH:ubiquinone oxidoreductase subunit B6)
- Akap6 (A-kinase anchoring protein 6)
- Tex47 (testis expressed 47)
- Hnrnpf (heterogeneous nuclear ribonucleoprotein F)
- Arf4 (ARF GTPase 4)
- Ddhd1 (DDHD domain containing 1)
- Gpr22 (G protein-coupled receptor 22)
- Rhoq (ras homolog family member Q)

Predicted targets, score 90 to 100 (14):
- Zfp26 (zinc finger protein 26)
- Pdzrn3 (PDZ domain containing RING finger 3)
- Klf3 (KLF transcription factor 3)
- Ro60 (Ro60, Y RNA binding protein)
- Ret (ret proto-oncogene)
- Tmed2 (transmembrane p24 trafficking protein 2)
- Cthrc1 (collagen triple helix repeat containing 1)
- Dr1 (down-regulator of transcription 1)
- Arpc2 (actin related protein 2/3 complex, subunit 2)
- Srsf2 (serine and arginine rich splicing factor 2)
- Ankib1 (ankyrin repeat and IBR domain containing 1)
- Cav1 (caveolin 1)
- Serinc5 (serine incorporator 5)
- Olig2 (oligodendrocyte transcription factor 2)

Transcript models since retired from RefSeq, score 80 or more (1):
- NM_139263

microRNA: rno-miR-7a-2-3p
